# respiratory system disease

Organism: Homo sapiens
Source: DISEASES (Jensen lab), knowledge channel; confidence from 1 to 5

A disease of anatomical entity that located in the respiratory system which extends from the nasal sinuses to the diaphragm.

Genes annotated directly (2):
- SAA1 (serum amyloid A1): confidence 4, AmyCo
- SAA2 (serum amyloid A2): confidence 4, AmyCo

Genes annotated directly: confidence 4, UniProtKB-KW (12):
ADAM33, CDHR3, CHI3L1, DENND1B, DPP10, IRAK3, MUC7, NPSR1, ORMDL3, PLA2G7, PTGDR, TBX21

Genes annotated directly: confidence 5, MedlinePlus (58):
- ABCA3 (ATP binding cassette subfamily A member 3)
- AKAP13 (A-kinase anchoring protein 13)
- ALK (ALK receptor tyrosine kinase)
- ATP11A (ATPase phospholipid transporting 11A)
- BRAF (B-Raf proto-oncogene, serine/threonine kinase)
- CDKN2A (cyclin dependent kinase inhibitor 2A)
- DDR2 (discoidin domain receptor tyrosine kinase 2)
- DKC1 (dyskerin pseudouridine synthase 1)
- DLEC1 (DLEC1 cilia and flagella associated protein)
- DPP9 (dipeptidyl peptidase 9)
- DSP (desmoplakin)
- EGFR (epidermal growth factor receptor)
- ELMOD2 (ELMO domain containing 2)
- ERBB2 (erb-b2 receptor tyrosine kinase 2)
- FAM13A (family with sequence similarity 13 member A)
- FLCN (folliculin)
- HLA-DPB1 (major histocompatibility complex, class II, DP beta 1)
- HLA-DRB1 (major histocompatibility complex, class II, DR beta 1)
- IRF1 (interferon regulatory factor 1)
- IVD (isovaleryl-CoA dehydrogenase)
- KEAP1 (kelch like ECH associated protein 1)
- KRAS (KRas proto-oncogene, GTPase)
- MAP2K1 (mitogen-activated protein kinase kinase 1)
- MAP3K8 (mitogen-activated protein kinase kinase kinase 8)
- MAPT (microtubule associated protein tau)
- MET (MET proto-oncogene, receptor tyrosine kinase)
- MICA (MHC class I polypeptide-related sequence A)
- MUC5B (mucin 5B, oligomeric mucus/gel-forming)
- NF1 (neurofibromin 1)
- NRAS (NRAS proto-oncogene, GTPase)
- NRG1 (neuregulin 1)
- PARN (poly(A)-specific ribonuclease)
- PIK3CA (phosphatidylinositol-4,5-bisphosphate 3-kinase catalytic subunit alpha)
- PPP2R1B (protein phosphatase 2 scaffold subunit Abeta)
- PRKN (parkin RBR E3 ubiquitin protein ligase)
- PTEN (phosphatase and tensin homolog)
- RASSF1 (Ras association domain family member 1)
- RB1 (RB transcriptional corepressor 1)
- RET (ret proto-oncogene)
- RIT1 (Ras like without CAAX 1)
- ROS1 (ROS proto-oncogene 1, receptor tyrosine kinase)
- RTEL1 (regulator of telomere elongation helicase 1)
- SFTPA1 (surfactant protein A1)
- SFTPA2 (surfactant protein A2)
- SFTPC (surfactant protein C)
- SLC34A2 (solute carrier family 34 member 2)
- SMARCA4 (SWI/SNF related BAF chromatin remodeling complex subunit ATPase 4)
- STK11 (serine/threonine kinase 11)
- STN1 (STN1 subunit of CST complex)
- TERC (telomerase RNA component)
- TERT (telomerase reverse transcriptase)
- TGFB1 (transforming growth factor beta 1)
- TINF2 (TERF1 interacting nuclear factor 2)
- TLR3 (toll like receptor 3)
- TOLLIP (toll interacting protein)
- TP53 (tumor protein p53)
- TSC1 (TSC complex subunit 1)
- TSC2 (TSC complex subunit 2)

Further genes annotated to more specific terms (96):
AADAC, ACVRL1, BMPR1B, BMPR2, BRWD1, CAV1, CBLN2, CCDC39, CCDC40, CCNO, CENPF, CFAP221, CFAP298, CFAP300, CFAP54, CFAP57, CFAP74, CFTR, CLXN, COL2A1, CYP27B1, DAW1, DCTN1, DICER1, DNAAF1,
DNAAF11, DNAAF19, DNAAF2, DNAAF3, DNAAF4, DNAAF5, DNAAF6, DNAH1, DNAH10, DNAH11, DNAH5, DNAH7, DNAH9, DNAI1, DNAI2, DNAJB13, DNAL1, DRC1, DRC2, DRC4, ECM1, EIF2AK4, ENG, FOXJ1, FRAS1,
FREM2, GAS2L2, GRIP1, HYDIN, IFT74, IGHMBP2, KCNA5, KCNK3, KIAA0586, LRRC56, LTA, MAP3K1, MCIDAS, MIR17HG, MYCN, NEK10, NME5, NME8, ODAD1, ODAD2, ODAD3, ODAD4, OFD1, PACRG, PHOX2B,
RPGR, RSPH1, RSPH3, RSPH4A, RSPH9, SERPINA1, SLC29A3, SMAD9, SMARCAL1, SPAG1, SPEF2, STK36, TCF4, TLR1, TLR2, TP73, TTC12, TTN, TUBB4B, TXNL4A, ZMYND10

Identifier: DOID:1579
Synonyms: respiratory disease; respiratory system diseases
Parent terms: is a thoracic disease
Child terms with annotated genes: lower respiratory tract disease (92); respiratory allergy (12); tracheal disease (3); Ciliary Motility Disorders (61); Respiratory Tract Fistula (3); Respiratory Tract Neoplasms (29); Respiration Disorders (8); Respiratory System Abnormalities (4); upper respiratory tract disease (12)
